Organism: Homo sapiens
Source: miEAA, NPInter mature

microRNAs (1):
hsa-miR-15b-5p

microRNA set: FGF5
